SMIM2 (Homo sapiens): relations recorded in curated interaction databases

SMIM2 interacts with UBQLN1 (IntAct/BioGRID) [PMID 25416956]; UBQLN2 (IntAct/BioGRID) [PMID 32296183].